Organism: Homo sapiens
Source: ENCORI (starBase), predicted sites supported by Argonaute CLIP-seq

Targets (855):
ABCA1, ABCA2, ABCA3, ABHD14B, ABHD4, ABL2, AC009779.3, AC009879.3, AC010323.1, AC011511.4, AC107871.1, AC119674.2, AC137834.1, AC244197.3, ACADVL, ACER3, ACSL4, ACTN4, ACTR2, ACVR1B, ADAM10, ADCY9, ADIPOR2, ADNP2, ADPGK,
ADSS2, AFDN, AFF3, AFF4, AFTPH, AGAP3, AGPAT5, AIMP2, AK2, AKAP11, AKAP13, AL135905.2, AL162417.1, ALCAM, ALG2, ALG3, ALKBH5, ALPP, ALS2, AMIGO3, AMOTL1, AMPH, ANAPC7, ANGEL2, AP001931.2,
AP1G1, AP3M2, APC, APH1B, APLP2, APP, AR, AREL1, ARFGEF1, ARHGAP18, ARHGAP26, ARHGAP31, ARHGEF12, ARHGEF26, ARHGEF7, ARHGEF9, ARID3A, ARIH1, ARK2C, ARK2N, ARL5B, ARL8B, ARNT, ARPP19, ASB1,
ASCC3, ASH2L, ASPA, ASPH, ASXL1, ATAD2B, ATG14, ATP11A, ATP11B, ATP11C, ATP13A4, ATP2A2, ATP2B2, ATP6V1C1, ATRX, ATXN1, ATXN1L, ATXN2L, AUTS2, AVL9, AXIN2, B4GALT5, BBX, BCAM, BCAT1,
BCL2L13, BCL2L2, BCOR, BECN1, BEND3, BEND4, BMP1, BOD1L1, BOK, BRPF3, BSCL2, BSDC1, BSN, BTBD1, C18orf32, C21orf91, C2CD5, C3orf70, C5orf24, CALML4, CAMK2N2, CAMSAP1, CAP1, CARD10, CARNS1,
CASP2, CASP7, CASZ1, CAVIN2, CBX1, CBX5, CBX6, CCND1, CCNE2, CCNL1, CCNT2, CCSAP, CD164, CD99L2, CDC14B, CDC25B, CDC42SE2, CDC73, CDCA8, CDH13, CDK12, CDK19, CDV3, CELF1, CELF2,
CENPO, CERS5, CFAP97, CFLAR, CGN, CHD6, CHP1, CIITA, CKAP5, CLDN1, CLINT1, CLOCK, CLSTN1, CMIP, CMKLR1, CMTM6, CMYA5, CNNM1, CNOT6, CNOT7, CNP, CNTN2, COL18A1, COP1, COPZ1,
CPEB3, CPEB4, CPNE1, CPT1A, CREB3L2, CREBRF, CRIM1, CRKL, CTDSPL, CTDSPL2, CTNNA1, CTNND1, CTNND2, CYB561A3, CYB5B, CYP20A1, CYP26B1, DAB2IP, DAG1, DCAF10, DCAF7, DCP1A, DCP2, DDX17, DDX18,
DDX3X, DDX3Y, DDX52, DENR, DERL1, DIAPH1, DNPH1, DOK3, DPF2, DPYSL2, DPYSL3, DSC3, DUSP3, DYNC1LI2, E2F7, EDC3, EFNA3, EFNA5, EHD3, EIF1AX, EIF3I, EIF4A3, EIF5A2, ELK4, ELL2,
ELN, EMP3, ENPP4, ENSA, EPB41L1, EPHA2, EPHA3, ESYT1, ETNK1, EVI5, EVI5L, EXTL3, FADS2, FAM13A, FAM168A, FAM169A, FAM193B, FANCC, FAR1, FASN, FAT3, FBXL5, FBXO21, FBXO28, FBXO33,
FBXO42, FBXW7, FEM1C, FGF12, FGF2, FHL1, FIGN, FIGNL2, FMNL3, FMR1, FNBP1, FNBP1L, FNIP2, FOXJ3, FOXK1, FOXO3, FOXRED2, FRAT2, FSTL1, FTO, FXR2, FZD3, FZD4, FZD5, GAA,
GABARAPL1, GAREM1, GATAD1, GCA, GCSAM, GDE1, GDF11, GDI1, GGA2, GGCT, GK5, GLO1, GLUL, GM2A, GMPPB, GNAQ, GNAS, GNE, GOLGB1, GOLPH3, GOT2, GPD2, GPM6B, GPR137, GPR27,
GRAMD1B, GRB7, GREM1, GRHL2, GRIN2A, GRPEL2, GSE1, GSK3B, GSPT1, GXYLT1, GYG2, HADHB, HAT1, HCLS1, HDIP1, HELLS, HELZ, HEMK1, HERC1, HIF1A, HIPK2, HIPK3, HNRNPA3, HNRNPDL, HNRNPK,
HNRNPUL2-BSCL2, HOXB3, HOXB6, HPCAL1, HSPB2, HSPB2-C11orf52, HTATIP2, HUWE1, ICMT, IDS, IFRD2, IGF2BP2, IGF2BP3, IKZF2, IL1R1, ILF3, ILRUN, IMPACT, INAVA, ING3, INSM1, INSR, IPO5, IPO7, IPO9,
IRF2BPL, IRF4, IRS1, IRS2, ITGA3, ITM2B, JADE2, JARID2, JCHAIN, JPH1, KBTBD2, KCTD2, KCTD8, KDM2A, KIAA0232, KIDINS220, KIF3C, KIT, KLF12, KLF7, KLHL5, KMT2D, KPNA1, KPNA6, KRAS,
L1CAM, LAMTOR3, LARP4B, LATS2, LCOR, LDLRAD3, LDLRAP1, LDOC1, LIMA1, LIMCH1, LIMS1, LMO4, LMTK2, LNPEP, LONRF1, LPIN2, LRP1, LRPAP1, LRPPRC, LRRC32, LRRC58, LSAMP, LSG1, LSM11, LSS,
LUC7L3, MAD2L1BP, MAFF, MAN1A2, MAP3K11, MAP3K7, MAP3K9, MAP4, MAPK1, MAPK12, MAPK14, MAPK8IP2, MAPK8IP3, MAPRE2, MARCKS, MARS1, MAT2B, MATCAP2, MCM10, MDN1, MECP2, MED28, MEGF9, MET, MEX3B,
MFSD12, MICALL1, MIDEAS, MLLT3, MLX, MLXIPL, MMRN1, MON1B, MPP1, MPZL1, MROH7-TTC4, MRTFB, MTCL2, MTF1, MTHFD2, MTHFR, MTRFR, MXD4, MYH10, MYO1B, NAA25, NAA30, NADK2, NAPEPLD, NARF,
NBN, NBPF12, NCAPD2, NCOA1, NCOA5, NDST1, NDUFA7, NECTIN1, NEMP1, NETO2, NEXMIF, NKTR, NMNAT2, NOL12, NOL4L, NPLOC4, NR6A1, NRAS, NSD2, NUCB2, NUDCD3, NUDT21, NUFIP2, NUP155, NUP43,
NUTF2, NXPE3, OAF, OGDH, OPLAH, OSBP, OTUB1, OTUD5, OXNAD1, OXSR1, P3H1, PA2G4, PACS2, PAFAH1B1, PANK2, PANK3, PAPPA, PAPSS2, PAQR3, PARD6G, PARVA, PATL1, PAX9, PBDC1, PBX3,
PCDH11X, PCYT1A, PDE2A, PDHX, PDIA4, PDP1, PEAK1, PEG10, PELI1, PGAP4, PGAP6, PGRMC1, PHACTR2, PHTF2, PHYHIP, PI4K2A, PIAS2, PIP4K2C, PIP4P1, PKNOX1, PKP3, PLAGL1, PLBD2, PLD3, PLEKHA3,
PLEKHG3, PLEKHH3, PLEKHO2, PLOD2, PLPBP, PLPP3, PLXNA2, PNMA6A, POFUT1, POLR1B, POLR1F, POLR2M, POU2F2, PPIL1, PPIL2, PPM1A, PPM1H, PPP1CB, PPP1R16B, PPP1R3B, PPP1R9A, PPP2R5A, PPP3R1, PPTC7, PRCC,
PRDM13, PRKAA1, PRKAB2, PRKAR1A, PRKAR1B, PRLR, PRRC1, PRRC2C, PRRX1, PSKH1, PSMD1, PSMD2, PTK7, PTP4A1, PTPDC1, PTPN13, PTPRB, PVR, QARS1, R3HDM2, RAB23, RAB3B, RAB3IP, RAB5C, RAB8A,
RACGAP1, RALGDS, RANGAP1, RAP1GAP2, RAPH1, RASA2, RASSF8, RAVER1, RBM26, RBM3, RBMS1, RCBTB1, RCN2, RDH5, REL, RELA, RETREG2, RGP1, RHBDD1, RHOA, RHOBTB2, RHOBTB3, RIC3, RICTOR, RIMKLB,
RIMS3, RIT1, RLIM, RNF152, RNF24, RNF4, ROBO2, ROBO4, RPL17-C18orf32, RPRD1A, RPRD2, RSU1, RTL8C, RYBP, RYR2, S100A1, S1PR3, SACS, SAMHD1, SAR1B, SATB2, SBF1, SCAPER, SCARB1, SCN8A,
SCRN3, SEC23A, SEC23IP, SEC61A1, SECISBP2L, SELENOI, SELENOK, SEMA4B, SEMA4C, SENP3, SENP3-EIF4A1, SEPTIN2, SERINC1, SERPINB2, SERPING1, SF3A1, SF3A2, SFN, SGCA, SGCB, SH2B1, SH3BP5, SH3BP5L, SH3GL1, SH3GL3,
SHANK2, SHB, SHTN1, SIKE1, SIM2, SIN3A, SINHCAF, SIPA1L2, SKP1, SLAIN1, SLBP, SLC23A2, SLC25A30, SLC25A33, SLC25A44, SLC29A2, SLC30A10, SLC39A11, SLC39A13, SLC44A1, SLC45A3, SLC4A4, SLC6A11, SLC71A2, SLC7A11,
SLIT3, SMAD3, SMAD5, SMAP2, SMARCA2, SMARCC1, SMIM11, SMUG1, SNAP91, SNTB2, SNX27, SNX33, SOAT1, SOD2, SON, SORBS2, SP1, SP100, SPCS3, SPIN1, SPOCK2, SPTAN1, SPTBN1, SPTY2D1, SRPRB,
SRRM2, SRSF9, SSBP2, SSH1, SSR1, SSR2, ST13, ST6GALNAC3, ST8SIA3, STAM2, STK4, SUMO2, SVEP1, SYNCRIP, SYNPO2L, SYNRG, SYT1, SYT11, TACC1, TAF8, TANC2, TANGO2, TAOK3, TBC1D2B, TBC1D9B,
TBCD, TBL1X, TBL1XR1, TCEANC2, TCF4, TEAD1, TEC, TENM1, TENT5C, TERF2IP, TEX19, TFE3, TFF1, TGFBRAP1, TGM2, TGOLN2, THBD, THRB, THY1, TIMM13, TM4SF1, TM4SF18, TMEM115, TMEM127, TMEM14C,
TMEM167A, TMEM168, TMEM245, TMEM41A, TNFAIP1, TNFAIP3, TNFRSF1A, TNFRSF21, TNFSF4, TNIP2, TNKS, TNRC6A, TNRC6B, TOB1, TPM1, TPPP3, TPRA1, TPX2, TRAK1, TRIM33, TSLIG2, TSPAN18, TSPAN31, TSPYL1, TSPYL4,
TTBK1, TTC17, TTC28, TTC38, TTC4, TTC5, TTL, TTYH2, TUBA1A, TWF2, TWSG1, TXLNA, TYW3, U2AF2, UBE2D3, UBE2G1, UBE2K, UBE2Q1, UBE2QL1, UBE2W, UBE4A, UBIAD1, UBTD2, UFL1, UMAD1,
USP10, USP19, VASH2, VAT1, VCL, VGLL3, VIPAS39, VKORC1L1, VPS37B, VPS4B, VSIG10, VXN, WDR1, WDR26, XPO6, YAP1, YPEL3, YWHAG, YY1, ZBED4, ZBTB10, ZBTB21, ZBTB34, ZBTB43, ZC3H13,
ZFHX4, ZFP36L1, ZFP91, ZFYVE27, ZMYND11, ZNF148, ZNF16, ZNF207, ZNF276, ZNF326, ZNF33B, ZNF445, ZNF493, ZNF567, ZNF584, ZNF592, ZNF609, ZNF621, ZNF655, ZNF664, ZNF8, ZNF805, ZNF81, ZNFX1, ZNRD2,
ZRANB1, ZSWIM3, ZSWIM8, ZXDB, ZYG11B

microRNA: hsa-miR-2278
